GO term: cell motility involved in cerebral cortex radial glia guided migration
Species: Mus musculus
Database: Gene Ontology annotations
Description: The movement of a cell along the process of a radial glial cell involved in cerebral cortex glial-mediated radial migration.
Identifier: GO:0021814
Synonyms: cell locomotion involved in cerebral cortex glial-mediated radial migration
Parent terms: is a cell motility; part of cerebral cortex radial glia-guided migration
Child terms with annotated genes: modulation of microtubule cytoskeleton involved in cerebral cortex radial glia guided migration (4)
Aspect: biological process
Evidence codes: IMP mutant phenotype

Genes annotated directly (1):
- Dab2ip (disabled 2 interacting protein): involved in, IMP PMID:23056358

Further genes annotated to more specific terms (4):
Srgap2, Sun1, Sun2, Syne2
